Organism: Homo sapiens
Source: Orphanet rare diseases and associated genes

Associated genes (2):
- KAT6A (lysine acetyltransferase 6A): part of a fusion gene, PMID:23974201 PMID:18698081
- CREBBP (CREB binding lysine acetyltransferase): part of a fusion gene, PMID:23974201 PMID:18698081

Disease: Acute myeloid leukemia with t(8;16)(p11;p13) translocation
A distinct form of Acute myeloid leukemia (AML) in which this chromosomal anomaly is found de novo or in therapy-related AML cases, and is characterized by frequent extramedullary involvement (mainly hepatomegaly, splenomegaly, lymphadenopathies, cutaneous infiltration, but also gum, bone, central nervous system, testicles involvement), severe coagulation disorder (disseminated intravascular coagulopathy or primary fibrinolysis) and poor prognosis. Morphologically, a blast population with a myelomonocytic stage of differentiation is observed.
Identifier: ORPHA:370026
Parent terms: is a Acute myeloid leukemia with recurrent genetic anomaly
